Relations of Homo sapiens RNA5S17 in curated interaction databases, through Pathway Commons

RNA5S17 interacts with SNORA28 (IntAct) [PMID 27184079]; SNORA32 (IntAct) [PMID 27184079]; TRIM25 (BioGRID) [PMID 29117863].
RNA5S17 is in a complex with RNA28S5 (IntAct) [PMID 14681455, 25901680, 26684695, 30075139, 34081545, 36517592]; RNA5-8S5 (IntAct) [PMID 14681455, 25901680, 26684695, 30075139, 34081545, 36517592]; RPL10 (IntAct) [PMID 14681455, 25901680, 26684695, 30075139, 34081545, 36517592]; RPL10A (IntAct) [PMID 14681455, 25901680, 26684695, 30075139, 34081545, 36517592]; RPL10L (IntAct) [PMID 14681455, 25901680, 30075139]; RPL11 (IntAct) [PMID 14681455, 25901680, 26684695, 30075139, 34081545, 36517592]; RPL12 (IntAct) [PMID 14681455, 25901680, 26684695, 30075139, 34081545, 36517592]; RPL13 (IntAct) [PMID 14681455, 25901680, 26684695, 30075139, 34081545, 36517592]; RPL13A (IntAct) [PMID 14681455, 25901680, 26684695, 30075139, 34081545, 36517592]; RPL14 (IntAct) [PMID 14681455, 25901680, 26684695, 30075139, 34081545, 36517592]; RPL15 (IntAct) [PMID 14681455, 25901680, 26684695, 30075139, 34081545, 36517592]; RPL17 (IntAct) [PMID 14681455, 25901680, 26684695, 30075139, 34081545, 36517592]; RPL18 (IntAct) [PMID 14681455, 25901680, 26684695, 30075139, 34081545, 36517592]; RPL18A (IntAct) [PMID 14681455, 25901680, 26684695, 30075139, 34081545, 36517592]; RPL19 (IntAct) [PMID 14681455, 25901680, 26684695, 30075139, 34081545, 36517592]; RPL21 (IntAct) [PMID 14681455, 25901680, 26684695, 30075139, 34081545, 36517592]; RPL23 (IntAct) [PMID 14681455, 25901680, 26684695, 30075139, 34081545, 36517592]; RPL23A (IntAct) [PMID 14681455, 25901680, 26684695, 30075139, 34081545, 36517592]; RPL24 (IntAct) [PMID 14681455, 25901680, 26684695, 30075139, 34081545, 36517592]; RPL27 (IntAct) [PMID 14681455, 25901680, 26684695, 30075139, 34081545, 36517592]; RPL27A (IntAct) [PMID 14681455, 25901680, 26684695, 30075139, 34081545, 36517592]; RPL28 (IntAct) [PMID 14681455, 25901680, 26684695, 30075139, 34081545, 36517592]; RPL29 (IntAct) [PMID 14681455, 25901680, 26684695, 30075139, 34081545, 36517592]; RPL3 (IntAct) [PMID 14681455, 25901680, 30075139]; RPL30 (IntAct) [PMID 14681455, 25901680, 26684695, 30075139, 34081545, 36517592].
RNA5S17 is in a complex with RPL31 (IntAct) [PMID 14681455, 25901680, 26684695, 30075139, 34081545, 36517592]; RPL32 (IntAct) [PMID 14681455, 25901680, 26684695, 30075139, 34081545, 36517592]; RPL34 (IntAct) [PMID 14681455, 25901680, 26684695, 30075139, 34081545, 36517592]; RPL35 (IntAct) [PMID 14681455, 25901680, 26684695, 30075139, 34081545, 36517592]; RPL35A (IntAct) [PMID 14681455, 25901680, 26684695, 30075139, 34081545, 36517592]; RPL36 (IntAct) [PMID 14681455, 25901680, 26684695, 30075139, 34081545, 36517592]; RPL36A (IntAct) [PMID 14681455, 25901680, 26684695, 30075139, 34081545, 36517592]; RPL37 (IntAct) [PMID 14681455, 25901680, 26684695, 30075139, 34081545, 36517592]; RPL37A (IntAct) [PMID 14681455, 25901680, 26684695, 30075139, 34081545, 36517592]; RPL38 (IntAct) [PMID 14681455, 25901680, 26684695, 30075139, 34081545, 36517592]; RPL39 (IntAct) [PMID 14681455, 25901680, 26684695, 30075139, 34081545, 36517592]; RPL39L (IntAct) [PMID 14681455, 25901680, 30075139]; RPL3L (IntAct) [PMID 14681455, 25901680, 26684695, 30075139, 34081545, 36517592]; RPL4 (IntAct) [PMID 14681455, 25901680, 26684695, 30075139, 34081545, 36517592]; RPL41 (IntAct) [PMID 14681455, 25901680, 26684695, 30075139, 34081545, 36517592]; RPL5 (IntAct) [PMID 14681455, 25901680, 26684695, 30075139, 34081545, 36517592]; RPL6 (IntAct) [PMID 14681455, 25901680, 26684695, 30075139, 34081545, 36517592]; RPL7 (IntAct) [PMID 14681455, 25901680, 26684695, 30075139, 34081545, 36517592]; RPL7A (IntAct) [PMID 14681455, 25901680, 26684695, 30075139, 34081545, 36517592]; RPL8 (IntAct) [PMID 14681455, 25901680, 26684695, 30075139, 34081545, 36517592]; RPL9 (IntAct) [PMID 14681455, 25901680, 26684695, 30075139, 34081545, 36517592]; RPL9P7 (IntAct) [PMID 14681455, 25901680, 26684695, 30075139, 34081545, 36517592]; RPL9P8 (IntAct) [PMID 14681455, 25901680, 26684695, 30075139, 34081545, 36517592]; RPLP0 (IntAct) [PMID 14681455, 25901680, 26684695, 30075139, 34081545, 36517592]; RPLP1 (IntAct) [PMID 14681455, 25901680, 26684695, 30075139, 34081545, 36517592].
RNA5S17 is in a complex with RPLP2 (IntAct) [PMID 14681455, 25901680, 26684695, 30075139, 34081545, 36517592]; UBA52 (IntAct) [PMID 14681455, 25901680, 26684695, 30075139, 34081545, 36517592].